TRERF1 (transcriptional regulating factor 1)
Homo sapiens, ChEA3 tissue library, other lower GI

Content: genes co-expressed with the factor in samples of this tissue

Co-expressed genes (300):
FOXJ2 DDR2 RECK SPIRE1 TSPYL4 FRMD6 NSMAF SPART PKD2 DZIP1 ZSCAN26 ADAMTS12 CSRNP2 ZKSCAN8 SNAI2 RNF38 MTMR2 MARF1 JAM3 UBQLN2 CLMP YWHAQ TEAD1 ATMIN TSHZ3
MEF2A ATP2B4 SLC23A2 POLR2M PHF21A ARNT RANBP9 SLC71A1 TPM4 WDR47 BACE1 WASF1 ANTXR2 PHTF2 SLC25A12 SOCS5 RNF150 TAB2 ZMYND11 TMEM39A SHANK1 RBFOX2 TUSC3 LATS2 SLC7A6
POGLUT2 ROBO1 EIF4G2 UST TSPYL5 FCHSD2 NSF VIM MOXD1 GTF3C4 RYK RHOBTB1 SMARCA1 FUBP3 MEX3B PTPN21 NIPAL2 WDR48 ARMCX2 WAC SH3BGRL UBP1 SEPTIN2 KLF12 FAM168B
AIDA XPO7 POGK GRIA1 GLI3 GSK3B PRKAR1A RPRD1B MEX3C TRIM32 YWHAG XPOT WDR26 PDZRN3 RABEP1 TMEM47 APBB2 POGLUT3 TRPC1 GPR107 EFCAB14 TAF9B WASF3 DOK6 VEGFC
HOXD10 WDFY1 KCTD7 FAM171B PANX1 CASC3 CUL4B SH3PXD2A ITGB1 MORF4L2 SEMA5A APP RTL6 SLC9D1 TANC1 RAB23 VAMP3 AKT3 SEPTIN10 ASB1 CDC23 NEMP1 TSLIG3A FSTL1 TNKS2
FAP GPRASP2 PPP3CB UBQLN1 DIP2C ACVR1 LAPTM4A ELOVL5 BICC1 DOCK1 BPNT2 ZNF251 SS18 WDR75 DESI2 PDGFC DIPK1A TMEM248 KLF7 BICRAL GPR137B DSEL SEC24B LRCH2 CH17-164J11.1
SERINC3 BMPR2 UBR7 TBX3 FOXJ3 PRRC1 NRP1 PABIR1 ASAP2 RBMS1 ZBTB21 ITGAV CAMSAP2 GSPT1 IARS1 TUB TNKS CNN3 SLC2A10 ZEB1 CLIC4 MAP3K7 WNK1 UBTD2 ANKRD28
ZFP28 KLHL9 KIRREL1 PRRX1 ZNF697 FGF2 MIA3 NR1D2 DIXDC1 FRS2 MINAR1 SLC16A2 CTD-2010I16.1 CDK19 CAMSAP1 JAZF1 MMGT1 BTBD1 ZFYVE9 STON1 LINC02693 ATP6V1C1 SAMD4A CDK14 PRDM8
JAK1 ZBTB39 SGCE SEC24D DCTN4 ADAM17 GABBR1 MBNL2 MTMR1 NR2F2 ZNF25 WDCP GATAD2B SLC71A2 MAP4K5 PPP3R1 TCF12 QKI RHOQ ADAM9 SEPTIN11 CDK2AP1 GPRASP1 RP11-111F5.2 KIDINS220
ATXN10 OCRL RALGAPB COL5A2 PAK2 CUL3 MCMBP SPIN1 TWSG1 GOPC SNX19 KLHL29 RBPJ PLPPR4 FKTN ZNF45 LDB1 INPP5F EHBP1 ATAD1 COL8A1 PTGR3 PTPN11 C21orf140 ARHGAP21
MPZL1 KLF11 TOR1AIP1 CEP120 PRKD3 MKRN2 ZMIZ1 SDC2 FYCO1 PTPN12 UBFD1 PRKD1 CEP170 MDFIC PJA2 KCTD10 HTR2B PAIP1 LHFPL6 C5orf15 MAPK8 ARCN1 PBX1 PCDH18 DDX42
SEL1L TSEN15 ZNF449 SEC31A TBC1D4 SCRN1 ATG2B GSPT2 SPTLC1 MBOAT2 AFF4 OSBPL9 RCBTB1 FBXW2 SOBP KATNAL1 CACNA2D1 ASXL2 RFX7 UBE4A PARVA FAM120A CUL2 TRAF5 NFYA
